# resistance to quinidine

Organism: Schizosaccharomyces pombe
Source: PomBase single-locus phenotype annotations

An increased chemical resistance phenotype observed in the vegetative growth phase of the life cycle in which cells grow in the presence of a higher concentration of quinidine than normal.

Genes whose perturbation gives this phenotype (1):
- vba2 (vacuolar amino acid uptake transporter): vba2delta (deletion, cell growth assay) PMID:24018691

Identifier: FYPO:0002757
Synonyms: resistance to quinidine during vegetative growth; resistant to quinidine
Parent terms: is a increased resistance to chemical during vegetative growth
